# AC121599.1

Organism: Mus musculus
Source: miEAA, NPInter precursor

microRNAs (5):
- mmu-mir-23a
- mmu-mir-23b
- mmu-mir-27a
- mmu-mir-27b
- mmu-mir-302a
